Organism: Xenopus tropicalis
Source: Gene Ontology annotations
Aspect: molecular function
Evidence codes: IBA biological aspect of ancestor; IEA electronic annotation

Genes annotated directly (2):
- pik3ca: enables, IBA
- pik3cb: enables, IBA

Genes annotated directly: enables, IEA; IBA (4):
pik3c2g, pik3c2a, pik3cg, pik3c2b

GO term: 1-phosphatidylinositol-4-phosphate 3-kinase activity
Catalysis of the reaction: a 1-phosphatidyl-1D-myo-inositol 4-phosphate + ATP = a 1-phosphatidyl-1D-myo-inositol 3,4-bisphosphate + ADP + H+.
Identifier: GO:0035005
Synonyms: phosphatidylinositol-4-phosphate 3-kinase activity
Parent terms: is a phosphatidylinositol kinase activity
